# misfolded or incompletely synthesized protein catabolic process (GO:0006515)

Organism: Caenorhabditis elegans
Source: WormEnrichr library GO Biological Process 2018
Set type: genes annotated to a Gene Ontology biological process

Genes (22):
- C04E12.4 (PAW domain-containing protein)
- C04E12.5 (PAW domain-containing protein)
- C17B7.5 (PAW domain-containing protein)
- C17D12.3 (PAW domain-containing protein)
- cdc-48.1 (Transitional endoplasmic reticulum ATPase homolog 1)
- cdc-48.2 (Transitional endoplasmic reticulum ATPase homolog 2)
- F35F10.1 (PAW domain-containing protein)
- lonp-1 (Lon protease homolog, mitochondrial)
- npl-4.2 (Nuclear protein localization protein 4 homolog 2)
- otpl-2 (Otopetrin-2)
- png-1 (Peptide-N(4)-(N-acetyl-beta-glucosaminyl)asparagine amidase)
- rnf-5 (E3 ubiquitin ligase rnf-5;RING finger protein 5;RING-type E3 ubiquitin transferase)
- T23G4.2 (Lon proteolytic domain-containing protein)
- txt-11 (PAW domain-containing protein)
- ufd-1 (Ubiquitin fusion degradation protein 1 homolog)
- uggt-1 (UDP-Glucose Glycoprotein glucosylTransferase)
- uggt-2 (UDP-glucose:Glycoprotein Glucosyltransferase)
- vms-1 (tRNA endonuclease vms-1)
- W04G5.4 (PAW domain-containing protein)
- W04G5.5 (PAW domain-containing protein)
- Y50D4B.4 (PAW domain-containing protein)
- ZK1053.7 (pseudo)
